Set: Circadian Clock in Sleep Regulation
Species: Homo sapiens
Database: Enrichr library Elsevier Pathway Collection
Set type: genes taking part in a curated pathway
Resource: http://www.transgene.ru/disease-pathways/

Genes (19):
GRM5, CSNK1D, PER3, NPAS2, PER1, GRM1, NR1D1, CRY1, BHLHE41, CSNK1E, ITPR1, BHLHE40, HIF1A, PER2, CLOCK, BMAL1, CRY2, RORA, GNAQ
